GO term: positive regulation of myoblast proliferation
Species: Sus scrofa
Database: Gene Ontology annotations
Description: Any process that activates or increases the frequency, rate or extent of myoblast proliferation.
Identifier: GO:2000288
Parent terms: is a positive regulation of cell population proliferation; is a regulation of myoblast proliferation
Regulates: positively regulates myoblast proliferation
Child terms with annotated genes: positive regulation of cardiac muscle myoblast proliferation (3)
Aspect: biological process
Evidence codes: IEA electronic annotation

Genes annotated directly (2):
- MEGF10 (multiple EGF like domains 10): involved in, IEA
- PPARD (peroxisome proliferator activated receptor delta): involved in, IEA

Further genes annotated to more specific terms (3):
ATF2, GATA6, MEIS2
